RNA-binding protein: ACIN1 (apoptotic chromatin condensation inducer 1) (part 1 of 2)
Species: Homo sapiens
Database: ENCORI (starBase) RBP targets from CLIP-seq

Bound RNAs (4581):
AAMDC AAMP AARS1 AARSD1 AATF ABCA2 ABCA3 ABCB6 ABCC4 ABCC5 ABCD3 ABCE1 ABCF2 ABCF2-H2BK1 ABCF3 ABHD17A ABHD18 ABHD3 ABI1 ABI2 ABL2 AC000120.2 AC000120.3 AC003688.1 AC004922.1
AC005020.2 AC005154.5 AC005192.1 AC005258.1 AC005670.2 AC005726.1 AC005833.1 AC005943.1 AC006064.6 AC006486.1 AC006538.2 AC006978.2 AC007192.1 AC007687.1 AC008575.1 AC008695.1 AC008763.2 AC008764.1 AC008764.4 AC008982.1 AC009070.1 AC009690.3 AC010132.3 AC010197.2 AC010422.8
AC010463.1 AC010973.3 AC011479.1 AC011511.1 AC011530.1 AC012184.2 AC012213.5 AC012531.3 AC013394.1 AC015813.2 AC018523.2 AC020909.1 AC021087.5 AC022826.2 AC023055.1 AC026954.2 AC027644.4 AC034102.2 AC036214.3 AC046185.1 AC058822.1 AC068234.1 AC068547.1 AC068631.2 AC068831.6
AC068896.1 AC068946.2 AC069288.1 AC069544.1 AC073283.3 AC073508.2 AC073610.1 AC073896.1 AC079594.1 AC084337.2 AC084756.2 AC087289.3 AC087632.2 AC087721.2 AC091167.2 AC091167.7 AC091551.1 AC091959.1 AC092073.1 AC092329.3 AC093423.3 AC093512.2 AC093525.1 AC093525.2 AC093884.1
AC096887.1 AC099811.2 AC104109.3 AC105052.1 AC105052.3 AC106886.5 AC107871.1 AC108488.2 AC116366.1 AC118553.2 AC124312.1 AC126283.1 AC129492.3 AC135050.2 AC135178.3 AC138811.2 AC139530.2 AC245033.1 ACAA1 ACACA ACAD9 ACADM ACADVL ACAP2 ACAP3
ACBD3 ACBD6 ACIN1 ACLY ACOT7 ACOT9 ACP1 ACSL3 ACTA1 ACTB ACTG1 ACTN1 ACTN4 ACTR1A ACTR2 ACTR3 ACTR3B ACTR5 ADAM10 ADAM15 ADAM9 ADAMTSL4 ADAMTSL5 ADAR ADARB1
ADCY3 ADCY6 ADD3 ADGRE2 ADGRE3 ADGRE5 ADNP ADRM1 ADSS1 AEBP2 AF196969.1 AFAP1 AFF1 AFF4 AFG2A AFG3L2 AFTPH AGAP1 AGAP3 AGBL5 AGFG1 AGL AGO2 AGO3 AGPS
AGRN AGTPBP1 AHCTF1 AHCY AHCYL1 AHI1 AHNAK AHNAK2 AIM2 AIMP2 AJUBA AK2 AK3 AKAP1 AKAP12 AKAP13 AKAP19 AKAP8 AKAP8L AKAP9 AKIRIN2 AKNAD1 AKR1B1 AKT1S1 AKT2
AL024498.2 AL031315.1 AL031681.2 AL031708.1 AL031777.2 AL031847.1 AL035461.3 AL049629.2 AL049650.1 AL049779.1 AL049844.3 AL109827.1 AL121594.1 AL121845.3 AL132671.2 AL132780.3 AL133352.1 AL133500.1 AL135905.2 AL136295.1 AL136295.4 AL139011.2 AL139300.1 AL139353.1 AL157392.5
AL158151.3 AL160269.1 AL163195.3 AL353671.1 AL353795.4 AL355315.1 AL358472.6 AL358472.7 AL359736.1 AL359922.1 AL360181.3 AL365205.1 AL441992.2 AL445423.3 AL589666.1 AL603832.3 AL713999.1 ALAS1 ALDH18A1 ALDOA ALG11 ALG3 ALG8 ALG9 ALPG
ALPP ALS2CL ALYREF AMBRA1 AMD1 AMDHD2 AMOTL2 AMPD2 ANAPC1 ANAPC15 ANAPC2 ANAPC4 ANAPC5 ANAPC7 ANKHD1 ANKHD1-EIF4EBP3 ANKIB1 ANKLE1 ANKLE2 ANKRD10 ANKRD11 ANKRD12 ANKRD13C ANKRD17 ANKRD18A
ANKRD18B ANKRD28 ANKRD30BL ANKRD33B ANKRD36 ANKRD36C ANKRD44 ANKS1A ANKUB1 ANLN ANO2 ANO6 ANO8 ANP32A ANP32B ANP32E ANTXR1 ANXA1 ANXA2 ANXA3 ANXA5 ANXA8 ANXA8L1 AOPEP AP000311.1
AP000350.4 AP000356.5 AP000721.1 AP000781.2 AP000944.5 AP001267.5 AP001453.3 AP001781.2 AP001931.1 AP001931.2 AP002495.1 AP002990.1 AP003071.5 AP1B1 AP1G1 AP1G2 AP1S1 AP2B1 AP2M1 AP3B1 AP3D1 AP3S2 AP4M1 AP5Z1 APC
APEX1 APLP2 APOLD1 APP AQP3 ARAF ARAP1 ARB2A ARCN1 AREL1 ARF1 ARF3 ARF4 ARF5 ARFGAP1 ARFGAP2 ARFGEF2 ARFIP2 ARFRP1 ARGLU1 ARHGAP10 ARHGAP18 ARHGAP21 ARHGAP29 ARHGAP39
ARHGAP4 ARHGAP5 ARHGDIA ARHGEF1 ARHGEF11 ARHGEF12 ARHGEF2 ARHGEF7 ARID1B ARID4A ARID4B ARID5B ARIH1 ARIH2 ARK2N ARL5A ARL6IP1 ARL6IP4 ARMC6 ARMH3 ARMH4 ARPC1A ARPC1B ARPC2 ARPC4
ARPC4-TTLL3 ARPC5 ARPC5L ARPIN-AP3S2 ARPP19 ARRDC1 ASAP2 ASB3 ASB7 ASCC3 ASH1L ASNS ASPH ASPHD1 ASPM ASS1 ASTN2 ASXL1 ASXL2 ATAD1 ATAD2 ATAD3A ATAD3B ATAD5 ATE1
ATF2 ATF3 ATF4 ATF7IP ATG12 ATG14 ATG16L1 ATG2A ATG3 ATG5 ATG7 ATL2 ATL3 ATM ATN1 ATP11A ATP13A1 ATP13A3 ATP1A1 ATP1B1 ATP1B3 ATP2A2 ATP2B1 ATP2B4 ATP5F1A
ATP5F1B ATP5F1C ATP5F1D ATP5F1E ATP5IF1 ATP5MC3 ATP5ME ATP5MF ATP5MF-PTCD1 ATP5MG ATP5MK ATP5PB ATP5PO ATP6AP2 ATP6V0A1 ATP6V0B ATP6V0C ATP6V0E1 ATP6V1A ATP6V1D ATP6V1G1 ATP8B2 ATPSCKMT ATRX ATXN1
ATXN10 ATXN2 ATXN2L ATXN7L3 AUP1 AURKA AURKAIP1 AURKB AXIN1 AZIN1 B4GALNT2 B4GALNT4 B4GALT1 B4GALT2 B4GALT3 BABAM1 BABAM2 BACH1 BAG1 BAG2 BAG3 BAIAP2L1 BASP1 BAX BAZ1A
BAZ1B BAZ2A BAZ2B BBX BCAM BCAP29 BCAR1 BCAR3 BCCIP BCL10 BCL2L1 BCL2L12 BCL2L13 BCL2L14 BCL2L2-PABPN1 BCL9L BCLAF1 BCOR BCORL1 BCR BDNF BEGAIN BFSP1 BHLHE40 BICC1
BICRA BIN1 BIRC5 BIRC6 BIVM BIVM-ERCC5 BLM BLOC1S5-TXNDC5 BLTP1 BLTP2 BLZF1 BMPR1A BMS1 BMX BNC2 BOD1L1 BOP1 BPNT2 BPTF BRAF BRCA1 BRD1 BRD10 BRD3 BRD4
BRD7 BRD8 BRD9 BRF1 BRI3 BRI3BP BRIP1 BRIX1 BRK1 BROX BRPF1 BRWD1 BRWD3 BSCL2 BSG BST2 BTAF1 BTBD3 BTBD9 BTF3 BUB1 BUB1B BUB3 BUD23 BUD31
BX255925.3 BYSL BZW1 BZW2 C11orf24 C11orf58 C12orf57 C19orf33 C19orf44 C19orf53 C1GALT1 C1orf159 C1orf174 C1orf35 C1orf52 C1QBP C22orf39 C2CD3 C2CD5 C2orf42 C4BPB C5orf15 C5orf22 C5orf24 C6orf62
C8orf44-SGK3 C9orf78 CABIN1 CABLES1 CACNA2D1 CACNA2D3 CACNB1 CACNB2 CACNG8 CACTIN CACUL1 CACYBP CAD CALCOCO2 CALD1 CALM1 CALM2 CALR CALU CAMK2D CAMK2G CAMKMT CAMSAP1 CAMSAP2 CAND1
CANX CAP1 CAPN15 CAPN2 CAPN7 CAPNS1 CAPRIN1 CAPRIN2 CAPZA1 CAPZA2 CAPZB CARM1 CARMIL1 CARS2 CASC3 CASD1 CASK CASP2 CASP3 CASP8 CASP8AP2 CAST CATSPER2 CAV1 CAV2
CAVIN1 CBFB CBLL1 CBR4 CBS CBX1 CBX3 CBX6 CC2D1A CC2D1B CCAR1 CCAR2 CCDC106 CCDC12 CCDC124 CCDC136 CCDC137 CCDC138 CCDC14 CCDC142 CCDC18 CCDC200 CCDC25 CCDC43 CCDC47
CCDC57 CCDC86 CCDC88A CCDC88C CCDC91 CCDC93 CCN1 CCN2 CCN5 CCNB1 CCNB1IP1 CCNB2 CCNC CCND1 CCND3 CCNH CCNI CCNK CCNL1 CCNL2 CCNT1 CCNT2 CCP110 CCSER1 CCT2
CCT3 CCT4 CCT5 CCT6A CCT7 CCT8 CCZ1 CCZ1B CD151 CD163L1 CD164 CD24 CD2AP CD2BP2 CD44 CD46 CD55 CD58 CD59 CD63 CD81 CD9 CDC123 CDC16 CDC20
CDC25A CDC27 CDC34 CDC37 CDC37L1 CDC42BPB CDC42BPG CDC42EP1 CDC42SE2 CDC45 CDC6 CDC7 CDC73 CDCA2 CDCA3 CDCA5 CDCA7 CDIN1 CDK1 CDK10 CDK11A CDK11B CDK12 CDK13 CDK14
CDK16 CDK5RAP1 CDK5RAP2 CDK5RAP3 CDK6 CDKL4 CDKL5 CDKN1A CDKN1B CDKN2A CDR2 CDV3 CDYL CDYL2 CEACAM19 CEBPB CEBPD CEBPG CEBPZ CELF1 CENATAC CENPB CENPC CENPE CENPF
CENPK CENPL CENPM CENPO CENPT CENPU CEP120 CEP152 CEP192 CEP250 CEP290 CEP295 CEP350 CEP43 CEP44 CEP55 CEP57 CEP70 CEP72 CEP83 CEP85 CEP95 CEPT1 CERS2 CERS5
CFAP119 CFAP298 CFAP298-TCP10L CFAP36 CFAP97 CFDP1 CFL1 CGA CHAF1A CHCHD3 CHD1 CHD1L CHD2 CHD3 CHD4 CHD7 CHD8 CHD9 CHEK1 CHERP CHFR CHKA CHKB CHKB-CPT1B CHLSN
CHML CHMP2B CHMP4A CHMP4B CHMP5 CHPF2 CHRM2 CHST11 CHST12 CHST3 CHTF18 CHTOP CHUK CIAO1 CIAPIN1 CIP2A CITED2 CIZ1 CKAP5 CKB CKMT1A CKMT1B CKS1B CLASRP CLCC1
CLCN5 CLCN6 CLCN7 CLHC1 CLINT1 CLIP1 CLK1 CLK2 CLK4 CLN6 CLNS1A CLOCK CLPB CLPTM1 CLPTM1L CLSTN1 CLTA CLTC CLTCL1 CLU CLUH CMC2 CMIP CMPK1 CMSS1
CMTM8 CNBP CNN2 CNNM2 CNNM3 CNOT1 CNOT11 CNOT2 CNOT4 CNOT6 CNPY2 CNST CNTNAP3 COA1 COA7 COA8 COASY COBL COG4 COG5 COL12A1 COL25A1 COL4A1 COL4A5 COL6A1
COL7A1 COLGALT1 COMMD3 COMMD3-BMI1 COMMD4 COMMD6 COMTD1 COP1 COPA COPB1 COPB2 COPE COPG1 COPS2 COPS3 COPS5 COPS6 COPZ1 COQ2 COQ4 CORO1C CORO6 COTL1 COX4I1 COX5B
COX6A1 COX7A2 COX7A2L COX7B COX8A CPA4 CPA6 CPAP CPEB4 CPLANE1 CPM CPNE1 CPNE7 CPNE8 CPS1 CPSF1 CPSF3 CPSF4 CPSF6 CPSF7 CPT1A CPT1B CRAMP1 CRCP CREB3L2
CREBBP CREBL2 CREBZF CREG2 CREM CRIM1 CRISPLD1 CRKL CRLF3 CRNKL1 CROCC CRTAP CRTC2 CRTC3 CRY1 CS CSDE1 CSE1L CSGALNACT1 CSK CSKMT CSNK1A1 CSNK1D CSNK1E CSNK1G2
CSNK1G3 CSNK2A1 CSNK2A2 CSPP1 CSRP1 CST3 CSTB CTBP2 CTBS CTC1 CTDNEP1 CTDSP1 CTH CTNNA1 CTNNA3 CTNNB1 CTNND1 CTNND2 CTPS1 CTPS2 CTR9 CTSA CTSL CTSZ CTTN
CTTNBP2NL CUL1 CUL3 CUL4A CUL4B CUL7 CUTC CUX1 CWC22 CWC25 CWF19L1 CWF19L2 CXADR CXXC1 CYB5B CYB5D1 CYB5R3 CYBA CYC1 CYCS CYP1B1 CYP51A1 CYSTM1 CYTH2 CYTH3
DAD1 DAG1 DAGLB DALRD3 DAP DAP3 DAPK3 DAZAP1 DBF4 DBF4B DBI DBN1 DBNDD2 DCAF1 DCAF15 DCAF16 DCAF4L1 DCAF5 DCAF6 DCAF8 DCLK2 DCP2 DCTN3 DCTN4 DCTN5
DCUN1D1 DCUN1D4 DCUN1D5 DDA1 DDB1 DDB2 DDHD1 DDHD2 DDI2 DDIT4 DDOST DDX1 DDX10 DDX11 DDX17 DDX18 DDX19A DDX20 DDX21 DDX23 DDX24 DDX27 DDX31 DDX39A DDX3X
DDX41 DDX42 DDX46 DDX47 DDX49 DDX5 DDX50 DDX51 DDX54 DDX55 DDX56 DDX6 DDX60L DEK DELE1 DENND3 DENND4B DENND4C DENND5A DENND5B DENR DEPDC1 DFFA DGCR2 DGCR8
DGKA DGKD DGKE DHCR24 DHCR7 DHDDS DHFR DHPS DHX15 DHX30 DHX34 DHX36 DHX37 DHX38 DHX57 DHX9 DIAPH1 DIAPH3 DIDO1 DIP2B DIP2C DIPK1A DIS3 DIS3L2 DKC1
DKK1 DLD DLG1 DLG2 DLGAP4 DMAC1 DMTF1 DMWD DMXL1 DMXL2 DNA2 DNAAF5 DNAH14 DNAJA1 DNAJA2 DNAJB1 DNAJB11 DNAJB6 DNAJC11 DNAJC14 DNAJC2 DNAJC21 DNAJC25 DNAJC25-GNG10 DNAJC5
DNAJC7 DNAJC8 DNER DNHD1 DNM1 DNM1L DNM2 DNM3 DNMBP DNMT1 DNMT3A DNMT3B DNTTIP2 DOCK3 DOCK5 DOCK6 DOCK9 DOK3 DOT1L DPF3 DPH5 DPH7 DPM1 DPP10 DPP7
DPP9 DPY30 DPYD DR1 DRAP1 DRC8 DROSHA DSG2 DSN1 DSP DST DSTN DTL DTWD1 DUS1L DUS3L DUS4L-BCAP29 DUSP1 DUSP16 DUSP22 DUSP4 DUSP5 DVL1 DVL2 DVL3
DYNC1H1 DYNC1I2 DYNC1LI1 DYNC1LI2 DYNC2H1 DYNC2I1 DYNC2I2 DYNLL1 DYRK1A DYRK3 DZIP1 E2F1 E2F3 E2F4 E2F6 E4F1 EAF1 EBNA1BP2 EBP ECH1 ECPAS ECT2 EDA EDARADD EDC4
EDEM1 EDF1 EDRF1 EEA1 EEF1A1 EEF1A2 EEF1AKMT2 EEF1B2 EEF1D EEF1E1 EEF1E1-BLOC1S5 EEF1G EEF2 EEIG2 EFCAB10 EFCAB11 EFCAB13 EFEMP1 EFHD2 EFNA1 EFNA5 EFNB2 EFTUD2 EGFLAM EGFR
EGLN3 EGR1 EHBP1 EHBP1L1 EHD1 EHD2 EHMT1 EID1 EID3 EIF1 EIF1AX EIF2A EIF2AK1 EIF2AK2 EIF2AK3 EIF2B1 EIF2B4 EIF2S1 EIF2S2 EIF2S3 EIF2S3B EIF3A EIF3B EIF3C EIF3CL
EIF3D EIF3E EIF3F EIF3G EIF3H EIF3I EIF3J EIF3K EIF3L EIF3M EIF4A1 EIF4A2 EIF4A3 EIF4B EIF4E EIF4E2 EIF4G1 EIF4G2 EIF4G3 EIF4H EIF5 EIF5A EIF5AL1 EIF5B EIF6
ELAC2 ELAVL1 ELF1 ELF2 ELL2 ELMOD3 ELOA ELOVL6 ELP1 ELP2 EMC1 EMC6 EMD EME2 EML2 EML3 EML4 EMP2 ENAH ENO1 ENO2 ENOPH1 ENOSF1 ENTPD5 ENTR1
EP300 EP400 EPAS1 EPB41 EPB41L5 EPC2 EPHA2 EPN1 EPN2 EPPK1 EPRS1 EPS15L1 EPS8L2 ERBIN ERC1 ERCC1 ERCC2 ERCC3 ERF ERGIC1 ERGIC3 ERH ERICH1 ERMP1 ERO1A
ERP29 ERRFI1 ESF1 ESRP2 ESYT1 ESYT2 ETF1 ETFA ETNK1 ETS2 ETV3 EVA1C EVC EVL EVPL EWSR1 EXO1 EXOC3 EXOC4 EXOC7 EXOC8 EXOSC1 EXOSC10 EXOSC2 EXOSC8
EXOSC9 EYA4 EZH1 EZH2 EZR F11R F3 FADS1 FADS3 FAF1 FAF2 FAHD2A FAM107B FAM111B FAM114A1 FAM120A FAM120C FAM133B FAM135A FAM13A FAM13B FAM161A FAM177A1 FAM193A FAM193B
FAM199X FAM20C FAM50A FAM53B FAM91A1 FANCA FANCB FANCD2 FANCI FANCL FAR1 FARP1 FARP2 FARS2 FARSA FARSB FASN FASTK FASTKD1 FASTKD4 FAT1 FAU FBF1 FBL FBRSL1
FBXL14 FBXL15 FBXL5 FBXL6 FBXO11 FBXO22 FBXO30 FBXO31 FBXO34 FBXO38 FBXO41 FBXO44 FBXO46 FBXO9 FBXW5 FBXW7 FCHO2 FDPS FDX2 FER FEZ2 FGF2 FGFRL1 FHIT FHOD1
FIG4 FIGN FIP1L1 FKBP10 FKBP11 FKBP2 FKBP3 FKBP4 FKTN FLII FLNA FLNB FLNC FMC1 FMC1-LUC7L2 FMNL2 FMO4 FNBP1 FNBP1L FNBP4 FNDC3A FNDC3B FNIP1 FOCAD FOS
FOSB FOSL1 FOSL2 FOXC1 FOXJ3 FOXK1 FOXK2 FOXN2 FOXN3 FOXP2 FRAS1 FRMD5 FRS2 FSCN1 FSCN3 FSD1L FST FSTL1 FSTL3 FTH1 FTL FTSJ1 FTSJ3 FUBP1 FUBP3
FUS FXR2 FXYD5 FYN FYTTD1 G3BP1 G3BP2 G6PD GABARAPL1 GABRE GADD45A GADD45B GADD45GIP1 GAK GAL GALE GALNT18 GALNT2 GANAB GAPDH GAPVD1 GAREM1 GARS1 GART GAS6
GATA2 GATAD1 GATAD2A GBA2 GBF1 GCLC GCLM GCN1 GCNT1 GDA GDI1 GDI2 GDPGP1 GEMIN5 GEN1 GFER GFPT2 GGA1 GGCT GGNBP2 GGT7 GHITM GIGYF1 GIGYF2 GIPC2
GIT2 GJC1 GLCCI1 GLDC GLG1 GLIS3 GLMN GLRX3 GLRX5 GLS GLT8D1 GLYR1 GMCL1 GMDS GMNN GMPPB GMPS GNA12 GNA13 GNAI1 GNAI3 GNAS GNB1 GNB1L GNB2
GNB3 GNG5 GNGT1 GNL2 GNL3 GNL3L GNPTG GOLGA1 GOLGA2 GOLGA3 GOLGA4 GOLGA8A GOLGA8B GOLGB1 GOLIM4 GOLM1 GOLPH3 GOLPH3L GON4L GOPC GOSR2 GPAA1 GPAT3 GPAT4 GPATCH11
GPATCH2 GPATCH2L GPATCH4 GPATCH8 GPBP1 GPBP1L1 GPC1 GPC5 GPHRA GPHRB GPI GPN1 GPR107 GPR135 GPR158 GPR39 GPRC5A GPS1 GPS2 GPSM2 GRAMD1B GRAMD2B GRB2 GREB1 GREB1L
GRINA GRIPAP1 GRK2 GRK5 GRK6 GRM5 GRN GRPEL1 GRSF1 GRWD1 GSE1 GSK3B GSPT1 GSTK1 GSTM3 GSTO1 GTF2A1 GTF2E1 GTF2E2 GTF2F1 GTF2H1 GTF2I GTF2IRD1 GTF3C1 GTF3C2
GTF3C3 GTF3C4 GTPBP10 GTPBP2 GTPBP3 GTPBP4 GUK1 GUSB GYS1 H1-0 H1-10 H1-2 H1-4 H1-5 H2AC11 H2AC12 H2AC13 H2AC15 H2AC16 H2AC17 H2AC18 H2AC19 H2AC20 H2AC25 H2AC4
H2AC6 H2AC7 H2AC8 H2AJ H2AX H2AZ1 H2AZ2 H2BC10 H2BC11 H2BC12 H2BC13 H2BC15 H2BC18 H2BC21 H2BC4 H2BC5 H2BC7 H2BC8 H3-3B H3-5 H3C1 H3C10 H3C12 H3C14 H3C15
H3C3 H3C4 H3C7 H3C8 H4C11 H4C14 H4C15 H4C16 H4C2 H4C3 H4C5 H4C8 H4C9 HABP4 HACD1 HACD2 HACD3 HACE1 HADH HADHA HAGHL HAPSTR1 HARS1 HAUS6 HAX1
HBA1 HBB HBD HCCS HCFC1 HCFC1R1 HCRTR2 HDAC1 HDAC2 HDAC4 HDAC7 HDAC8 HDGF HDLBP HEATR1 HEATR5A HEATR5B HECTD1 HECTD4 HECW2 HELLS HELZ HELZ2 HERC1 HERC4
HES1 HES4 HEXIM1 HFE HFM1 HGS HIF1A HIF1AN HINT1 HIP1R HIPK1 HIPK2 HIRA HJURP HK1 HK2 HKDC1 HLTF HM13 HMCES HMG20B HMGA1 HMGB1 HMGB2 HMGCS1
HMGN1 HMGN3 HMGN5 HMGXB3 HMGXB4 HMMR HNRNPA0 HNRNPA1 HNRNPA2B1 HNRNPA3 HNRNPAB HNRNPC HNRNPD HNRNPDL HNRNPF HNRNPH1 HNRNPH3 HNRNPK HNRNPL HNRNPLL HNRNPM HNRNPR HNRNPU HNRNPUL1 HNRNPUL2
HNRNPUL2-BSCL2 HOOK2 HOOK3 HOXA11 HOXB3 HOXB6 HOXC6 HP1BP3 HPCAL1 HPS3 HSD17B12 HSD17B3 HSD17B4 HSF1 HSP90AA1 HSP90AB1 HSP90B1 HSPA14 HSPA4 HSPA4L HSPA5 HSPA8 HSPA9 HSPB1 HSPB8
HSPD1 HSPE1 HSPE1-MOB4 HSPG2 HSPH1 HTATIP2 HTATSF1 HTD2 HTT HUWE1 HYCC1 HYOU1 IARS1 IARS2 IBTK ICA1L ICAM5 ICE1 ID1 ID2 ID3 IDE IDH1 IDH3G IDI1
IER2 IER5 IER5L IFI30 IFITM3 IFRD1 IFRD2 IFT20 IFT25 IFT43 IFT54 IFT80 IGF1R IGF2BP1 IGF2BP2 IGF2BP3 IGF2R IGFBP4 IGHMBP2 IK IKBKB IL18 IL18BP IL32 IL4I1
IL6ST ILF2 ILF3 ILKAP ILRUN IMMP2L IMMT IMP4 IMPA2 IMPDH1 IMPDH2 IMPG1 INCENP INF2 ING1 ING2 ING5 INHBB INO80 INO80B INO80B-WBP1 INPP5A INPP5E INPPL1 INSR
INTS1 INTS10 INTS11 INTS13 INTS14 INTS3 INTS6 INTS7 INTS8 INTS9 INVS IP6K2 IPO13 IPO4 IPO5 IPO7 IPO9 IPPK IQCB1 IQCE IQGAP1 IQGAP3 IRAK1 IREB2 IRF3
IST1 ISYNA1 ITCH ITGA3 ITGAE ITGAV ITGB1 ITGB1BP1 ITGB3BP ITGB4 ITPR1 ITPR3 ITPRID2 ITSN1 ITSN2 IVNS1ABP IWS1 JADE1 JAG2 JAK1 JAK2 JARID2 JMJD1C JOSD1 JPT1
JPT2 JTB JUN JUNB JUND JUP KANK1 KANSL2 KANTR KARS1 KAT2A KAT5 KAT6A KAT6B KAT7 KAT8 KATNIP KCMF1 KCNC4 KCNG3 KCNK1 KCNK6 KCNMB3 KCTD19 KCTD2
KCTD3 KDELR1 KDELR2 KDM1A KDM2A KDM2B KDM4C KDM5A KDM5B KDM5C KDM6A KDM6B KHDC4 KHDRBS1 KHSRP KIAA0825 KIAA0930 KIAA1143 KIAA1586 KIF13A KIF18B KIF1B KIF1C KIF20B KIF21A
KIF22 KIF23 KIF24 KIF26A KIF2C KIF4A KIF5B KIFC2 KIFC3 KIN KIRREL1 KLC1 KLF5 KLHDC2 KLHDC4 KLHL11 KLHL13 KLHL17 KLHL18 KMT2A KMT2B KMT2C KMT2D KMT2E KMT5A
KNL1 KNTC1 KPNA1 KPNA2 KPNA3 KPNA4 KPNA6 KPNB1 KRABD4 KRI1 KRIT1 KRR1 KRT10 KRT18 KRT8 KRTCAP2 KTN1 KYNU L1CAM L3HYPDH LAMA1 LAMA5 LAMB1 LAMB2 LAMC1
LAMC3 LAMP1 LANCL1 LAPTM4A LAPTM4B LARP1 LARP4 LARP4B LARP7 LARS1 LAS1L LASP1 LBR LCOR LDB1 LDHA LDHB LDLR LDLRAD3 LDOC1 LEO1 LETM1 LETMD1 LGALS1 LGALS3
LHFPL3 LIFR LIG3 LIMA1 LIMCH1 LIMD1 LIME1 LIPA LMAN2 LMBR1 LMBRD2 LMF2 LMNA LMNB1 LMNB2 LMO4 LMO7 LMTK2 LOC102724560 LOC102724594 LONP1 LONRF3 LOXL2 LPCAT1 LPGAT1
LPIN1 LRBA LRCH1 LRCH4 LRFN4 LRIF1 LRP10 LRP1B LRP8 LRPAP1 LRPPRC LRRC28 LRRC40 LRRC41 LRRC47 LRRC59 LRRC8A LRRC8D LRRFIP1 LRRK1 LSM14A LSM4 LSM7 LSM8 LTA4H
LTAP1 LTBP3 LTBP4 LTBR LTV1 LUC7L LUC7L2 LUC7L3 LUZP1 LY6K LYAR LZTR1 M6PR MACF1 MACROD1 MACROD2 MACROH2A1 MAD1L1 MAEA MAFK MAGEA3 MAGEB2 MAGI3 MAK16 MAML3
MAN1A2 MAN1B1 MAN2A1 MAN2A2 MAN2B1 MAN2C1 MANF MAP1S MAP2K2 MAP2K3 MAP2K4 MAP2K6 MAP2K7 MAP3K11 MAP3K21 MAP3K7 MAP4 MAP4K3 MAP4K4 MAP4K5 MAP7 MAP7D1 MAP7D3 MAPK14 MAPK1IP1L
MAPK7 MAPK8 MAPK8IP3 MAPK9 MAPKAPK2 MAPRE1 MARCHF6 MARCHF7 MARCOL MARK2 MARK3 MARK4 MARS1 MAST2 MASTL MAT2A MATCAP2 MATR3 MAX MAZ MBD1 MBD3 MBD6 MBNL3 MBOAT1
MBTPS1 MCF2L MCL1 MCM10 MCM2 MCM3 MCM3AP MCM4 MCM5 MCM6 MCM7 MCM8 MCOLN3 MCPH1 MCRS1 MCTP1 MCTP2 MCU MDH1 MDH2 MDM2 MDM4 MDN1 ME1 ME2
ME3 MED1 MED10 MED12 MED13 MED13L MED14 MED15 MED19 MED22 MED23 MED24 MED25 MED26 MED4 MED6 MEF2A MEF2D MEGF6 MELK MEMO1 MEN1 MEPCE MESD MET
METAP2 METRN METTL1 METTL13 METTL14 METTL25B METTL26 METTL2B METTL3 METTL9 MFAP1 MFAP5 MFF MFSD12 MGA MGAT4B MGAT5 MGST1 MGST3 MIA3 MIB1 MIB2 MICAL3 MICOS10 MICOS10-NBL1
